# epithelial tube morphogenesis (GO:0060562)

Organism: Mus musculus
Source: miEAA, GO Annotations indirect mature

microRNAs (1):
mmu-let-7b-5p
